Kinase: TRIB1 (tribbles pseudokinase 1)
Species: Homo sapiens
Database: KEA3, STRING library
Content: functional partners from STRING

Associated proteins (1526):
A1BG-AS1, AANAT, ABCA1, ABCB11, ABCB5, ABCG5, ABCG8, ABHD12, ABL1, ABL2, ABTB1, ACACA, ACACB, ACOT9, ACSL1, ACSL3, ACSL4, ACSL5, ACSL6, ACVR1, ACVR1B, ACVR1C, ACVR2A, ACVR2B, ACVRL1,
ADAMTS7, ADIPOQ, AGAP1, AGAP3, AGPAT1, AGTPBP1, AHI1, AICDA, AIF1, AIF1L, AK2, AK3, AK4, AK7, AK8, AK9, AKT1, AKT2, AKT3, ALDH16A1, ALDOB, ALK, ALOX12, AMBRA1, AMHR2,
AMN1, ANGPT1, ANGPT2, ANGPTL3, ANGPTL4, ANK1, ANK2, ANK3, ANKAR, ANKDD1A, ANKDD1B, ANKEF1, ANKFY1, ANKHD1, ANKK1, ANKLE1, ANKMY2, ANKRA2, ANKRD1, ANKRD10, ANKRD16, ANKRD17, ANKRD18A, ANKRD18B, ANKRD2,
ANKRD20A1, ANKRD20A2P, ANKRD20A3P, ANKRD20A4P, ANKRD22, ANKRD23, ANKRD24, ANKRD26, ANKRD27, ANKRD28, ANKRD29, ANKRD30A, ANKRD30B, ANKRD30BL, ANKRD34C, ANKRD35, ANKRD36, ANKRD36B, ANKRD36C, ANKRD37, ANKRD39, ANKRD42, ANKRD44, ANKRD46, ANKRD49,
ANKRD50, ANKRD52, ANKRD53, ANKRD54, ANKRD55, ANKRD6, ANKRD60, ANKRD61, ANKRD62, ANKRD63, ANKRD65, ANKRD66, ANKRD7, ANKRD9, ANKS1A, ANKS1B, ANKS3, ANKS4B, ANKS6, ANXA1, APCS, API5, APOA1, APOA4, APOA5,
APOB, APOC1, APOC2, APOC3, APOE, ARAF, ARF1, ARF3, ARF4, ARF5, ARF6, ARFIP2, ARHGAP10, ARHGAP26, ARHGAP31, ARHGAP42, ARL1, ARL10, ARL11, ARL13B, ARL14, ARL15, ARL16, ARL17A, ARL17B,
ARL3, ARL4A, ARL4C, ARL4D, ARL5A, ARL5B, ARL5C, ARL6, ARL8A, ARL8B, ARL9, ARMC3, ARRDC1, ARRDC2, ARRDC3, ARRDC4, ARRDC5, ASB1, ASB10, ASB11, ASB12, ASB13, ASB14, ASB15, ASB16,
ASB18, ASB2, ASB3, ASB4, ASB5, ASB6, ASB7, ASB8, ASB9, ASIC4, ASNS, ASZ1, ATE1, ATF3, ATF4, ATG4A, ATG4B, ATG4C, ATG4D, ATP10A, ATP10B, ATP10D, ATP11A, ATP11B, ATP11C,
ATP13A3, ATP2A1, ATP2A2, ATP2A3, ATP2C1, ATP2C2, ATP6V1A, ATP6V1G1, ATP8A1, ATP8A2, ATP8B1, ATP8B2, ATP8B3, ATP8B4, ATR, AXL, B3GALT4, B4GALT4, BAG6, BARD1, BAZ1B, BBX, BCL2L1, BCL2L11, BCL3,
BCL6, BCL6B, BCL7B, BECN1, BHLHE40, BHMT, BIRC5, BIRC6, BLK, BMPR1A, BMPR1B, BMPR2, BMX, BOLA2, BOLA2B, BOLL, BPIFB4, BRAF, BRSK1, BRSK2, BTBD9, BTG2, BTK, BTRC, BUD13,
C1QTNF4, C21orf58, CA2, CAB39, CAB39L, CABP1, CABP2, CABP4, CABP5, CABP7, CALB1, CALB2, CALM1, CALM2, CALM3, CALML3, CALML4, CALML5, CALML6, CALN1, CAMKK1, CAMKK2, CASKIN1, CASKIN2, CAT,
CCDC121, CCDC144A, CCDC92, CCNA1, CCNA2, CCNB1, CCNB2, CCNB3, CCNC, CCND1, CCNE1, CCNE2, CCNF, CCNG1, CCNG2, CCNI, CCNI2, CCNJ, CCNJL, CCNO, CCNP, CD109, CD72, CDC14A, CDC14B,
CDC25A, CDC25B, CDC25C, CDC42, CDC42BPA, CDC42BPB, CDC42BPG, CDH10, CDH13, CDK1, CDK12, CDK13, CDK14, CDK15, CDK16, CDK17, CDK18, CDK19, CDK2, CDK3, CDK4, CDK6, CDK8, CDKN1A, CDKN2A,
CDKN2B, CDKN2C, CDKN2D, CDKN3, CEBPA, CEBPB, CEBPD, CEBPE, CELSR2, CENPV, CEP97, CEPT1, CETN1, CETN2, CETN3, CETP, CFAP52, CHCHD6, CHEK1, CHEK2, CHMP5, CHP1, CHP2, CHRAC1, CHUK,
CIB1, CIB2, CIB3, CIB4, CILP2, CIRBP, CISH, CIT, CITED2, CLDN20, CLXN, CMIP, CNBD2, CNIH2, CNNM2, CNTRL, COBLL1, COG2, COL13A1, COP1, COQ8A, COQ8B, CPLANE2, CRACR2A, CRB1,
CRB2, CREBRF, CRP, CSK, CSNK2A1, CSNK2A2, CSNK2A3, CSRNP1, CTNNB1, CTTNBP2, CWF19L1, CXCL2, CXCL3, CXCL8, CYB5B, CYBB, CYCS, CYRIB, DAZL, DCAF11, DDA1, DDIT3, DDX1, DDX18, DDX21,
DEFB119, DEFB123, DET1, DGKI, DHRS3, DIAPH3, DICER1, DIRAS1, DIRAS2, DIRAS3, DLEC1, DMPK, DMTF1, DNAAF1, DNAAF11, DNAH10, DNAH11, DNAJA1, DNAJA2, DNAJA4, DNAJC10, DNAJC27, DNAJC6, DNAL1, DNASE1,
DOCK7, DPY19L2, DRC3, DRC8, DRC9, DROSHA, DSTYK, DUS4L, DUSP1, DUSP10, DUSP12, DUSP13B, DUSP14, DUSP15, DUSP16, DUSP18, DUSP19, DUSP2, DUSP21, DUSP22, DUSP23, DUSP26, DUSP28, DUSP29, DUSP3,
DUSP4, DUSP5, DUSP6, DUSP7, DUSP8, DUSP9, DYRK3, E2F1, E2F2, E2F3, E2F4, EDF1, EEPD1, EFCAB11, EFCAB13, EFCAB3, EFCAB6, EFCAB7, EFCAB9, EFL1, EFNA1, EGF, EGFR, EGR1, EGR2,
EGR3, EGR4, EIF2AK1, EIF2AK4, EIF4A3, EIF4B, EIF4E, EIF4H, EIF5A, EIF5A2, EIF5AL1, ELAPOR1, EMC1, ENKUR, EPHA1, EPHA10, EPHA2, EPHA3, EPHA4, EPHA5, EPHA6, EPHA7, EPHA8, EPHB1, EPHB2,
EPHB3, EPHB4, EPHB6, EPM2A, ERAS, ERN1, ERN2, ESPL1, ESPN, ESPNL, ETS2, ETV3, EXOC3L4, EXOC6, EXOC6B, EXOC7, FADS1, FADS2, FADS3, FANK1, FAS, FASN, FAU, FBP1, FBXL12,
FBXL13, FBXL14, FBXL15, FBXL16, FBXL17, FBXL19, FBXL22, FBXL3, FBXL4, FBXL6, FBXL7, FBXL9P, FBXO15, FBXO39, FBXO42, FEM1A, FEM1B, FEM1C, FER, FES, FGD4, FGF19, FGR, FHL2, FKBP2,
FKBP5, FLCN, FMN2, FOS, FOSB, FOSL1, FOSL2, FOXA1, FOXA2, FOXA3, FOXE1, FOXJ2, FOXJ3, FOXK1, FOXK2, FOXO1, FOXO3, FOXP3, FRK, FURIN, FUT2, FYN, G0S2, GABPB1, GABPB2,
GADD45B, GADD45G, GAK, GALNT1, GALNT2, GAPDH, GAPVD1, GAS1, GAS7, GATA1, GATA2, GATA3, GCK, GCKR, GCSAML, GEM, GFI1, GGCX, GLIPR2, GLS, GLS2, GMPR, GNG2, GNL3, GPD1,
GPD1L, GPI, GPIHBP1, GPLD1, GPN2, GPR88, GRB14, GRHL2, GRID2IP, GRTP1, GSDMC, GSK3A, GSK3B, GSTT2B, GUCA1A, GUCA1B, GUCA1C, GUCY1A1, H6PD, HACE1, HAVCR1, HBEGF, HCAR2, HCG27, HCK,
HDAC1, HDAC10, HDAC11, HDAC2, HDAC3, HDAC4, HDAC5, HDAC6, HDAC7, HDAC8, HDAC9, HECTD4, HERC6, HFE, HHIPL1, HIP1, HIP1R, HK1, HK2, HK3, HMGCR, HNF4A, HNRNPA0, HNRNPA1, HNRNPA1L2,
HNRNPA2B1, HNRNPA3, HNRNPAB, HNRNPC, HNRNPCL1, HNRNPCL2, HNRNPD, HNRNPDL, HOMER1, HOXA9, HOXD13, HPCA, HPCAL1, HPCAL4, HRAS, HSD17B11, HSD17B13, HSF1, HSF2, HSF4, HSFX1, HSFX2, HSPA1A, HSPA1B, HSPA5,
HSPBAP1, HUNK, HUS1, HUS1B, IER2, IER3, IER5, IGF1R, IGF2BP1, IGFBP7, IGLL5, IKBKB, IKBKE, IKZF4, IL10, IL6, IL6R, ILK, ILKAP, IMP4, INHBA, INPP1, INS, INSR, INSRR,
INTS6, INVS, IPMK, IRAK1, IRAK2, IRAK3, IRAK4, IREB2, IRS1, ISCA1, ISG15, ITCH, ITK, JAG1, JAG2, JAK1, JAK2, JAK3, JCAD, JMJD1C, JTB, JUN, JUNB, KANK1, KANK2,
KANK3, KANK4, KCNB2, KCNIP1, KCNIP2, KCNIP3, KCNIP4, KCNJ15, KCNK5, KCTD10, KCTD11, KDM2A, KDM2B, KDM6B, KDM7A, KIDINS220, KLF10, KLF14, KLF4, KLF5, KLF6, KLHDC1, KLHDC10, KLHDC2, KLHDC9,
KLHL29, KRAS, KRT32, KRTAP2-1, KRTAP2-2, KSR1, KSR2, LAMC2, LCAT, LCK, LDLR, LDLRAP1, LEP, LIMK1, LIMK2, LIN28A, LIPA, LIPC, LIPG, LLGL1, LMF1, LONRF2, LPA, LPL, LRATD2,
LRGUK, LRRC23, LRRC43, LRRC46, LRRC49, LRRC56, LRRC61, LRRC9, LRRCC1, LRRIQ1, LRRIQ3, LRRK1, LRRK2, LTK, LYN, LYPLAL1, MACF1, MACO1, MADD, MAFB, MAFF, MALRD1, MALT1, MAMDC4, MANSC1,
MAP2K1, MAP2K2, MAP2K4, MAP2K5, MAP2K7, MAP3K1, MAP3K10, MAP3K11, MAP3K14, MAP3K19, MAP3K2, MAP3K20, MAP3K21, MAP3K3, MAP3K7, MAP3K9, MAPK1, MAPK10, MAPK11, MAPK12, MAPK13, MAPK14, MAPK15, MAPK3, MAPK4,
MAPK6, MAPK7, MAPK8, MAST1, MATK, MAX, MCCC2, MCL1, MCM2, MCM9, MEF2C, MEIS1, MERTK, MET, METAP2, MFSD1, MIA3, MIB1, MIB2, MICAL3, MIDEAS, MIF, MINDY3, MKNK2, MLKL,
MLXIPL, MMAB, MMP2, MNDA, MNT, MOS, MOSPD1, MPHOSPH8, MPP7, MRAS, MRC1, MRPL44, MRPS23, MST1R, MTARC1, MTHFD1L, MTMR6, MTNR1B, MTOR, MTPN, MTSS1, MUSK, MVK, MXRA7, MYBPHL,
MYC, MYCL, MYCN, MYL1, MYL10, MYL11, MYL12A, MYL12B, MYL2, MYL3, MYL4, MYL5, MYL6, MYL6B, MYL7, MYL9, MYLIP, MYO18B, MYO1D, MYO3A, MYO3B, N4BP2L1, NAB2, NANOG, NAP1L1,
NAP1L2, NAP1L3, NAP1L4, NAP1L5, NAP1L6P, NBPF19, NBPF3, NCALD, NCAN, NCS1, NECAB2, NEDD4L, NEDD9, NELFE, NFIL3, NFKB1, NFKB2, NFKBIA, NFKBIB, NFKBID, NFKBIE, NFKBIZ, NFYC, NIPSNAP1, NIPSNAP2,
NKIRAS1, NKPD1, NME8, NOTCH1, NOTCH2, NOTCH2NLA, NOTCH3, NOX5, NPAS4, NPC1L1, NR3C1, NR4A1, NR4A2, NRARP, NRAS, NSMCE2, NT5C2, NT5DC2, NTRK1, NTRK2, NTRK3, NUDT12, NUP37, NUP98, OASL,
OCM, OCM2, ODC1, OPHN1, ORC1, OSBPL11, OTUD1, OXSR1, PAAF1, PACRG, PASK, PAX5, PBK, PBX4, PCCB, PCSK2, PCSK9, PDE3A, PDGFD, PDGFRA, PDIK1L, PDP1, PDP2, PDPK1, PDXDC1,
PDZD2, PECR, PELI2, PEPD, PFKFB3, PHACTR3, PHF2, PHF8, PHLDA1, PHLPP1, PHLPP2, PI4KA, PI4KB, PIDD1, PIGB, PIK3C2A, PIK3C2B, PIK3C2G, PIK3C3, PIK3CA, PIK3CB, PIK3CD, PIK3CG, PITPNB, PKDCC,
PKIA, PKMYT1, PKN1, PKN2, PKN3, PLEK, PLPP3, PLRG1, PLTP, PMFBP1, PNPLA3, PNPLA6, PNPLA7, POLD2, POLG, POLH, POLI, POU2AF1, POU5F1, POU5F1B, PP2D1, PPEF1, PPEF2, PPM1A, PPM1B,
PPM1D, PPM1E, PPM1F, PPM1G, PPM1K, PPM1L, PPM1N, PPP1CA, PPP1CB, PPP1CC, PPP1R12A, PPP1R12B, PPP1R12C, PPP1R15A, PPP1R16A, PPP1R16B, PPP1R27, PPP1R3B, PPP1R7, PPP2CA, PPP2CB, PPP2R2A, PPP2R2B, PPP2R2C, PPP2R2D,
PPP2R5A, PPP2R5B, PPP2R5C, PPP2R5D, PPP2R5E, PPP3CA, PPP3CB, PPP3CC, PPP3R1, PPP3R2, PPP4C, PPP5C, PPP5D1P, PPP6C, PPTC7, PRC1, PRCP, PRDM1, PRDX4, PRIM1, PRKAB1, PRKAB2, PRKACA, PRKACB, PRKACG,
PRKAG1, PRKAG2, PRKAG3, PRKAR1A, PRKAR1B, PRKAR2A, PRKAR2B, PRKCD, PRKCE, PRKCH, PRKCI, PRKCQ, PRKCZ, PRKDC, PRKG1, PRKG2, PRKN, PRKX, PRP4K, PSMD10, PSRC1, PTEN, PTGER4, PTGES, PTGS2,
PTK6, PTK7, PTP4A3, PTPDC1, PTPRC, PTRH2, PVALB, QPRT, R3HDM1, R3HDM2, RAB11A, RAB11B, RAB12, RAB14, RAB25, RAB2A, RAB2B, RAB39A, RAB39B, RAB3IL1, RAB3IP, RAB42, RAB4A, RAB4B, RAB9A,
RABEPK, RABGAP1, RABGAP1L, RABGEF1, RABL2A, RABL2B, RAC1, RAC2, RAC3, RACK1, RAD1, RAD17, RAD23A, RAD23B, RAD9A, RAD9B, RAF1, RAG2, RAI14, RALA, RALB, RALGPS1, RALY, RALYL, RAP1A,
RAP1B, RAP2A, RAP2B, RAP2C, RARA, RASD1, RASD2, RASGEF1B, RASGRF2, RASIP1, RASL10A, RASL10B, RASL11A, RASL11B, RASL12, RASSF2, RBM3, RBM34, RBMS3, RCVRN, REEP3, RELA, REM1, REM2, REPS2,
RERG, RERGL, RFTN1, RFXANK, RGS2, RHBDF2, RHBDL3, RHEB, RHEBL1, RHOA, RHOB, RHOBTB1, RHOBTB2, RHOBTB3, RHOC, RHOD, RHOF, RHOG, RHOH, RHOJ, RHOQ, RHOT1, RHOT2, RHOU, RHOV,
RIBC2, RIPK1, RIPK2, RIPK3, RIPK4, RIT1, RIT2, RNASEL, RND1, RND2, RND3, RNF20, RNF40, ROCK1, ROCK2, ROR1, ROR2, RORA, ROS1, RPL22L1, RPL24, RPS6KB1, RPS6KB2, RPTOR, RRAD,
RRAS, RRAS2, RRBP1, RRM2, RRM2B, RSBN1, RSL24D1, RTL10, RUNX1, SAMM50, SAMSN1, SAP18, SAT1, SAXO1, SBDS, SBNO2, SCD, SCGN, SCRT2, SEPTIN12, SEPTIN3, SEPTIN9, SERPINB2, SERTAD1, SFN,
SGK1, SGK2, SGK3, SGMS1, SGMS2, SH3PXD2A, SH3PXD2B, SHANK1, SHANK2, SIK1, SKIC2, SLAMF8, SLC22A4, SLC22A5, SLC26A7, SLC2A10, SLC2A12, SLC2A13, SLC2A2, SLC2A6, SLC2A8, SLC35D4, SLC35G5, SLC39A8, SLC7A14,
SLC9A8, SLF1, SLIRP, SLMAP, SMAD2, SMAD3, SMG1, SMIM2, SMURF1, SMURF2, SNCAIP, SNX1, SNX2, SNX30, SNX4, SNX5, SNX7, SNX8, SOCS3, SOD2, SORD, SORT1, SOX13, SOX2, SOX5,
SOX6, SP6, SPATA21, SPATA31H1, SPATS2L, SPCS3, SPMIP2, SPNS3, SPO11, SPRY2, SQLE, SRC, SREBF1, SREBF2, SRMS, SRPK1, SRPK2, SRPK3, SRSF10, SRSF12, SSH1, SSH2, SSH3, SSX2IP, ST6GALNAC3,
ST6GALNAC4, STAB1, STK17B, STK32A, STK32B, STK32C, STK35, STK38, STK38L, STK39, STK40, STRADA, STRADB, STXBP1, STXBP2, STXBP3, STXBP6, STYX, STYXL1, STYXL2, SUGP1, SURF6, SYK, TAB1, TAGAP,
TAL1, TANC1, TANC2, TBC1D2, TBC1D2B, TBC1D30, TBK1, TBL2, TCAF1, TCF21, TCF23, TEC, TEN1-CDK3, TENT5A, TERT, TESC, TESK1, TESK2, TEX30, TFAP2B, TGFBR1, TGFBR2, THBS1, THEM6, THNSL1,
TIMD4, TIPARP, TK2, TM6SF1, TM6SF2, TMEM135, TNF, TNFAIP1, TNFSF10, TNFSF4, TNIP1, TNKS, TNKS2, TNNC1, TNNC2, TNNI3K, TNS1, TNS2, TNS3, TNS4, TOMM40, TONSL, TOPBP1, TP53, TPD52,
TPP2, TPTE, TPTE2, TRA2A, TRA2B, TRAF1, TRIB2, TRIL, TRIM21, TRIM23, TRIP10, TRIP12, TRNAU1AP, TRPA1, TRRAP, TSC22D1, TSC22D2, TSPAN2, TSPYL2, TTC28, TTC32, TTC39B, TUBA3E, TUBA8, TUBB2A,
TXK, TXNDC5, TXNIP, TXNRD1, TYK2, TYRO3, UACA, UBB, UBBP4, UBC, UBD, UBE2E1, UBE2Z, UBL4A, UBL4B, UIMC1, ULK1, ULK2, ULK3, UNC119B, UNC13C, USF1, USF2, USH1G, USP11,
USP32, USP6, VAC14, VAMP5, VAMP8, VEGFA, VGF, VRK2, VRK3, VSNL1, WASHC5, WBP2, WDR12, WDR13, WDR27, WDR31, WDR38, WDR45, WDR45B, WDR49, WDR5, WDR59, WDR5B, WDR88, WDR90,
WEE1, WEE2, WNK1, WNK2, WNK3, WSB1, WSB2, WWOX, WWP1, WWP2, XKR6, XRCC6, XRN1, YAP1, YES1, YPEL5, YTHDF1, YTHDF2, YTHDF3, YWHAB, YWHAE, YWHAG, YWHAH, YWHAQ, YWHAZ,
ZAP70, ZBTB17, ZC3H12A, ZC3HC1, ZCCHC14, ZCRB1, ZDHHC11, ZFAND4, ZFHX3, ZFP36, ZFPM1, ZNF189, ZNF208, ZNF234, ZNF256, ZNF319, ZNF331, ZNF467, ZNF507, ZNF512, ZNF572, ZNF587B, ZNF648, ZNF664, ZNF827,
ZPR1
